Organism: Homo sapiens
Source: Harmonizome dataset GO Biological Process Annotations 2015
Set type: biological process

Genes (270):
FGF18, RFNG, BEX1, PCDHAC1, SOX14, NRN1L, GLIS2, PTN, UTP11, SPG7, PCDHA4, SIGMAR1, RBM45, TIMM8A, TRIM3, ROBO1, ADGRV1, NDN, PCDHA6, NAGLU, FGF19, CHRNA3, TPP1, PPP2R5D, INHA,
PCDHB2, NEURL1, KIF2A, GMFB, OPHN1, WNT8B, DCX, PCDHB3, BPNT1, LY6H, CNTN4, LRCH4, NOTCH2, PCDHB4, NDP, SEMA6A, LSAMP, NDUFV2, MYT1L, DOC2A, NRG1, STMN3, PURA, ATXN3, SLC4A10,
CSPG5, SMARCC1, PSPN, SIM2, ADORA1, DCLK1, MARK4, CTF1, DPYSL2, NTF3, PRPS1, DCTN1, CPNE6, SPOCK1, ZC4H2, ELAVL3, INTU, DLX5, SMARCE1, FGF14, SLC7A5, MEF2C, SHOX2, RAPGEF5, EVL,
PCDHB6, L1CAM, LINC01587, HES1, DPYSL5, PCDHA5, FGF2, CXCL1, SCN3B, SCN2B, SEMA4G, APBA2, FEZ2, DLG4, SIM1, EFNB3, SH2B2, PCSK2, TMOD2, MAFK, DLX6, INSC, ERBB4, CHERP, CBLN1,
GDA, ACTL6A, SEMA3D, NME1, NEUROG3, FGF12, PLPPR1, PCDHB11, GRIK1, POFUT1, MPPED2, PCDHA7, EP300, NOG, GLRB, IGSF8, MOBP, KCNQ2, VPS13A, NAB2, IL3, PAFAH1B3, PCDHA1, CHRM1, CHRM2,
POFUT3, NLGN1, ZEB2, SRRM4, MAP1S, GDNF, CPLX2, GFRA2, SEMA5B, ARID1B, FUT9, FABP7, SMARCB1, BZW2, HDAC4, NRGN, VLDLR, PCDH1, DPF1, NINJ2, PAX5, RAPGEFL1, NELL1, STAT3, GPSM1,
VEGFA, CYP46A1, EFNA5, PCDHA2, NEXMIF, APOB, MSI1, PCDHAC2, DSCAM, ACTL6B, GBX2, LGI1, MBNL1, SDCBP2, SEMA6B, NINJ1, GPM6B, SSPOP, NUMBL, FGF17, SDHA, FGF13, MYLIP, SCRG1, KALRN,
NEUROG1, HES4, TMEM41B, CLN8, EPHB2, ITM2B, DOK4, OLFM1, GFRA3, ATXN10, CRMP1, TBCB, NEUROD2, AVIL, MYT1, BDNF, FOS, LHX1, ESS2, FKTN, PCDHB15, CNTFR, CAMK2G, DPYSL4, APAF1,
PPT1, DLG3, SMARCA2, KIFBP, DLG1, JAG1, APLP1, MTR, HES6, NAIP, TRPC5, SCN8A, ST8SIA4, LIMK1, NR2E1, FGF5, PCDHA10, ACHE, PHF10, FZD9, SEMA4F, DLG2, TSHR, MEF2D, P2RX5,
ATOH8, SMARCD1, DPF3, SEMA5A, CABLES1, GNG8, TTLL7, FEZ1, GSS, APBA1, GJB1, CHRM3, GSK3A, LOC100653061, CSGALNACT1, GAL, PDPN, FGF11, MAB21L2, NR2C2, GDF11, NRTN, CRIM1, CER1, PCDHA3,
CNTN3, SMPD1, MBD5, INHBA, ZNF423, PCDHA8, ENC1, EDNRB, TENM1, DOK5, NRN1, PCDHA11, MDK, RGS9, ST8SIA2, NRSN1, ARHGAP26, PCDHB12, DYRK1A, SIAH1

Set: nervous system development
The process whose specific outcome is the progression of nervous tissue over time, from its formation to its mature state. (Gene Ontology, GO_0007399)
Link: http://amigo.geneontology.org/amigo/term/GO:0007399
